# Inhibition of THBS1 Activates Angiogenesis in Cancer

Organism: Homo sapiens
Source: Enrichr library Elsevier Pathway Collection
Set type: genes taking part in a curated pathway
Resource: http://www.transgene.ru/disease-pathways/

Genes (39):
- AKT1 (AKT serine/threonine kinase 1)
- APAF1 (apoptotic peptidase activating factor 1)
- BAX (BCL2 associated X, apoptosis regulator)
- BID (BH3 interacting domain death agonist)
- CASP3 (caspase 3)
- CASP8 (caspase 8)
- CASP9 (caspase 9)
- CD36 (CD36 molecule (CD36 blood group))
- CD47 (CD47 molecule)
- CYCS (cytochrome c, somatic)
- FADD (Fas associated via death domain)
- FAS (Fas cell surface death receptor)
- FASLG (Fas ligand)
- FGF2 (fibroblast growth factor 2)
- FN1 (fibronectin 1)
- FYN (FYN proto-oncogene, Src family tyrosine kinase)
- HGF (hepatocyte growth factor)
- ID1 (inhibitor of DNA binding 1)
- ITGB1 (integrin subunit beta 1)
- KDR (kinase insert domain receptor)
- MAP2K4 (mitogen-activated protein kinase kinase 4)
- MAP3K1 (mitogen-activated protein kinase kinase kinase 1)
- MAPK8 (mitogen-activated protein kinase 8)
- MMP2 (matrix metallopeptidase 2)
- MMP9 (matrix metallopeptidase 9)
- MYC (MYC proto-oncogene, bHLH transcription factor)
- NOS3 (nitric oxide synthase 3)
- PDPK1 (3-phosphoinositide dependent protein kinase 1)
- PRKG1 (protein kinase cGMP-dependent 1)
- PTPRJ (protein tyrosine phosphatase receptor type J)
- RHOA (ras homolog family member A)
- TGFB1 (transforming growth factor beta 1)
- THBS1 (thrombospondin 1)
- THBS2 (thrombospondin 2)
- TNFRSF10A (TNF receptor superfamily member 10a)
- TNFRSF10B (TNF receptor superfamily member 10b)
- TP53 (tumor protein p53)
- VAV1 (vav guanine nucleotide exchange factor 1)
- VEGFA (vascular endothelial growth factor A)
